GO term: biotin--[biotin carboxyl-carrier protein] ligase activity
Species: Escherichia coli K-12
Database: Gene Ontology annotations
Description: Catalysis of the reaction: ATP + biotin + L-lysyl-[protein] = AMP + diphosphate + H+ + N(6)-biotinyl-L-lysyl-[protein].
Identifier: GO:0004077
Synonyms: biotin-protein ligase activity
Parent terms: is a ligase activity, forming carbon-nitrogen bonds; is a catalytic activity, acting on a protein
Aspect: molecular function
Evidence codes: IBA biological aspect of ancestor; IDA direct assay; IEA electronic annotation

Genes annotated directly (1):
- birA (DNA-binding transcriptional repressor/biotin-): enables, IDA PMID:7024555; IEA; IBA
